# iris

Organism: Danio rerio
Source: FishEnrichr library Anatomy GeneRIF
Set type: genes linked to the term through PubMed papers that mention both

Genes (9):
pax6b, nr2e1, foxc1a, scinla, foxc1b, p2rx4a, pitx2, nr2e3, fgf19
